anterior segment dysgenesis 4
Rattus norvegicus, Rat Genome Database disease ontology annotations

An anterior segment dysgenesis that has material basis in heterozygous mutation in the PITX2 gene on chromosome 4q25.

Identifier: DOID:0080609
Synonyms: ASGD4; IHGA; IRID 2; IRID2; iridogoniodysgenesis type 2; iris hypoplasia with early onset glaucoma, autosomal dominant
Parent terms: is a autosomal dominant disease; is a anterior segment dysgenesis; is a glaucoma; is a Tooth Abnormalities
Evidence codes: ISO sequence orthology

Genes annotated directly (1):
- Pitx2 (paired-like homeodomain 2): ISO from OMIM; ISO from ClinVar PMID:10490637; ISO from CTD PMID:10502778
